Enamel agenesis
Homo sapiens, Human Phenotype Ontology gene annotations

Complete or almost complete absence of enamel.

Identifier: HP:0033785
Parent terms: is a Abnormal dental enamel morphology

Genes with this phenotype in their diseases (2):
- CNNM4 (cyclin and CBS domain divalent metal cation transport mediator 4): Jalili syndrome (OMIM:217080, 6/6)
- RAD21 (RAD21 cohesin complex component): Cornelia de Lange syndrome 4 (OMIM:614701, 1/2)
